TBCB (Homo sapiens): relations recorded in MSigDB transcription factor motif sets

TBCB has its expression controlled by PAX4; SMAD4; SP1.